# Dendritic Cell, human - Liver

Organism: Homo sapiens
Source: Enrichr library HuBMAP ASCTplusB augmented 2022
Set type: marker genes of a cell type
Resource: https://hubmapconsortium.github.io/ccf-asct-reporter/

Genes (106):
MPEG1, AOAH, FCGR3A, TRAF3IP3, CMKLR1, CD86, HLA-DPB1, CALHM6, HLA-DOA, CD84, MS4A7, ITGAX, PARVG, CR1, FGL2, FLT3, MYO1F, FGD2, CSF1R, HK3, WDFY4, CD33, SLC9A9, PLEK, FCGR2B,
CD300A, ITGAM, RCSD1, SIGLEC7, CD244, DOK2, MS4A4A, LY86, HAVCR2, RASGRP4, SIGLEC1, SPI1, GBP4, C1QA, PLCB2, ARHGAP30, MS4A6A, FCN1, ADA2, ST8SIA4, PTPN22, GPR34, NLRP3, LCP2, DOCK2,
THEMIS2, FPR3, TMEM273, CD5L, SCIMP, LILRA1, PTPRC, PDE1B, HCK, IL10RA, HLA-DPA1, CYTH4, CD300C, LAT2, RGS18, GAB3, LILRB2, LILRB4, PRKCB, SLAMF7, FCGR1A, LILRB1, TLR8, ADGRE1, CFP,
SIGLEC9, GGTA1P, FOLR2, LAIR1, CD48, C3AR1, CD163, FGR, CD180, MNDA, ABI3, FPR1, CD53, CD74, TIPE2, TASL, C1QC, CXCR2P1, GFRA2, ADAP2, GIMAP8, NCF1, IL16, CLEC12A, SLAMF6,
SNX20, P2RY13, GIMAP6, PIK3R5, CYBB, LILRB5
